FOXO-mediated transcription
Homo sapiens, miEAA, miRPathDB Reactome mature

microRNAs (95):
hsa-let-7f-2-3p, hsa-miR-106a-5p, hsa-miR-1179, hsa-miR-1185-1-3p, hsa-miR-1185-2-3p, hsa-miR-125b-1-3p, hsa-miR-126-3p, hsa-miR-1263, hsa-miR-130a-3p, hsa-miR-132-5p, hsa-miR-135a-5p, hsa-miR-135b-5p, hsa-miR-138-5p, hsa-miR-143-3p, hsa-miR-144-5p, hsa-miR-145-5p, hsa-miR-148a-3p, hsa-miR-152-3p, hsa-miR-155-3p, hsa-miR-155-5p, hsa-miR-17-5p, hsa-miR-182-5p, hsa-miR-184, hsa-miR-18a-5p, hsa-miR-194-5p,
hsa-miR-199a-5p, hsa-miR-200b-3p, hsa-miR-200c-3p, hsa-miR-203a-3p, hsa-miR-2054, hsa-miR-206, hsa-miR-208b-3p, hsa-miR-212-3p, hsa-miR-22-3p, hsa-miR-221-3p, hsa-miR-222-3p, hsa-miR-23a-3p, hsa-miR-2861, hsa-miR-29a-3p, hsa-miR-29b-1-5p, hsa-miR-29c-3p, hsa-miR-30a-3p, hsa-miR-30d-3p, hsa-miR-3121-3p, hsa-miR-3175, hsa-miR-323a-3p, hsa-miR-34a-5p, hsa-miR-34c-5p, hsa-miR-365a-3p, hsa-miR-3663-3p,
hsa-miR-378a-3p, hsa-miR-3940-5p, hsa-miR-421, hsa-miR-423-3p, hsa-miR-4282, hsa-miR-4290, hsa-miR-449a, hsa-miR-449b-5p, hsa-miR-4507, hsa-miR-4528, hsa-miR-4700-3p, hsa-miR-4717-3p, hsa-miR-4789-3p, hsa-miR-483-3p, hsa-miR-485-3p, hsa-miR-499a-5p, hsa-miR-503-3p, hsa-miR-5191, hsa-miR-544a, hsa-miR-548aa, hsa-miR-548ap-3p, hsa-miR-548t-3p, hsa-miR-5681b, hsa-miR-574-3p, hsa-miR-6068,
hsa-miR-6069, hsa-miR-6072, hsa-miR-625-3p, hsa-miR-629-5p, hsa-miR-651-3p, hsa-miR-654-3p, hsa-miR-671-5p, hsa-miR-6744-5p, hsa-miR-6753-5p, hsa-miR-6795-5p, hsa-miR-6826-5p, hsa-miR-6839-3p, hsa-miR-6841-5p, hsa-miR-6878-5p, hsa-miR-6887-5p, hsa-miR-6891-3p, hsa-miR-708-5p, hsa-miR-92b-5p, hsa-miR-93-5p, hsa-miR-96-5p
